# cranial nerve morphogenesis (GO:0021602)

Organism: Danio rerio
Source: FishEnrichr library GO Biological Process GeneRIF
Set type: genes linked to the term through PubMed papers that mention both

Genes (9):
cad, diras1a, diras1b, gsc, islr2, rest, rtn4b, six3a, vangl2
